# IRF7 (interferon regulatory factor 7)

Organism: Homo sapiens
Source: ChEA3 tissue library, urinary
Content: genes co-expressed with the factor in samples of this tissue

Co-expressed genes (300):
CLDN9, CST6, RP11-126F18.2, PNPLA2, KISS1, RP11-402P6.12, AC098831.4, NUP210, RPL32, RAF1, CXorf49, CXorf49B, GRIN1, HK2P1, CTD-2278I10.6, ISG15, RP11-760D2.10, KRT8P36, KRT8P49, ARHGAP45, FGFRL1, SLC37A2, CBY3, HELZ2, PIEZO1,
TGFB1, CPA4, TAF7L, PTCHD3P2, IFI27, PTPRF, EEF1A1P5, SLC25A22, C3orf36, MKRN2, HSD3B1, INS-IGF2, KRT8P17, KRT18P51, RP11-137J7.3, CPA5, TTC7A, PPARD, RP11-259P6.3, KRT18P28, FCHO1, PHLDA2, BST2, ADGRE5, OR7E83P,
RIGI, PXDC1, SEMA7A, PPDPF, ZMIZ2, PRKAR1B, OR7E129P, RP11-805F19.4, ZDHHC12, IFIT3, CGB5, CLCF1, LRFN4, NOP56P1, CDKN2D, RP11-187C18.4, KRT18P19, R3HDM4, AL590763.16, AREG, PARP12, EIF4A1P4, ELOVL3, ST14, RP5-862P8.3,
FPGS, CCM2, UBQLN4P1, AC018738.2, IGKV1OR2-1, PHRF1, EPHA2, LRRC26, MROH6, USP20, KRT18P23, RP11-49I11.2, IFI6, RP11-104G3.7, CDRT15P14, KRT8P8, TNFRSF18, LDHAP3, CMPK2, IFNL2, OR7E24, SRIP3, RPS10P27, HLA-A, CPNE1,
CTSZ, CTD-2545G14.7, TRAPPC14, CCDC177, OR7E108P, BCL7B, RSAD2, FSTL3, SLC35D3, SLCO2A1, P2RX5, SLC10A3, PLOD3, ADCK5, RP11-561N12.5, KCNS1, MAP7D1, ITPK1, SBNO2, CHST11, ZC3H3, KRT19P1, CTB-31N19.2, IFIT2, MEPCE,
ARL14EPL, PACS1, TRIM80P, OR7E110P, F8A1, RNF225, MAST2, IFIT1B, IFI35, RP11-49I11.3, TRIM25, OASL, HMGA1, KRT8P30, SLC38A12, PROSER2, DIAPH1, PEG10, RCE1, SLC35E1P1, LIF, OAS3, CIZ1, INTS1, SLC16A3,
PFN1, ARHGEF1, NFKB2, RP11-184C23.1, CALHM2, TAP2, HERC6, RP13-235E23.1, IFIH1, H2AC10P, DYNLT4, IFNL1, TUBB4B, KB-226F1.4, RP11-386G11.11, ACKR2, MUC4, KRT7, SEPTIN9, SYT12, CGB8, UBE2L6, PPIAP22, DNTT, KRT8,
HTATSF1P2, TAF10, KRT18P56, DDA1, AP5Z1, USP18, TRIM14, TMEM190, CARS2, LHB, NACC1, AC073465.3, ZSWIM4, BCL2L1, RNF31, RP11-51L5.7, MYO9B, RP5-878I13.2, AP2A1, AC018696.1, LPAR2, KRT8P11, TOR1B, EEF1GP1, IFIT1,
RP11-350O14.18, ACTB, TLCD1, PRKD2, TREX1, COX6A1P2, URGCP, STARD3, RBM38, CC2D1A, EZR, B4GALT1, ELL, IRF3, TYK2, PMEPA1, UPF1, SPACDR, FOXP3, TOR1A, POLR2L, RELB, RP11-831H9.11, UNC13D, ST6GALNAC4,
GIT1, CD7, IGLL1, GRK2, RHBDF2, MX1, UBE2SP2, CDC20, RP11-174O3.1, TMCC2, FKBP8, LDHAP4, NECAB3, DLGAP4, KRT18, PGAP2, RPL28, HMGA1P1, SBK3, NFE2, CDC25B, SKIC2, KIR3DS1, DPP9, ABHD15,
ALAS2, HLA-B, VAV2, NOP56P3, REXO1, HBZ, DNAJA1P2, HBM, FZR1, SLC27A4, KLF14, IL27RA, CELSR3, ATG2A, CYBC1, SLC7A5, COX6A2, HBBP1, CDKN2A, PRR36, SLC25A39, CCR10, TNPO2, CD79B, PHOSPHO1,
SLC35B2, OGFR, KIR2DL3, ABCA7, CPSF4L, MYD88, SMKR1, RHOD, CDK5R2, UCKL1, RP11-537H15.4, LASP1, RHOF, XK, SEC16A, IFNL3, TP53I13, TMA16P1, CCNHP1, F3, H2AX, MAP1S, KRT8P9, PPP6R1, CCND3
